Organism: Homo sapiens
Source: Enrichr library GO Biological Process 2026
Set type: genes annotated to a Gene Ontology biological process
Resource: http://www.geneontology.org/

Genes (9):
IKBKB IL1B PPP1R12A ROCK1 ROCK2 TNF TNFRSF1A VCL ZDHHC21

Gene list: Regulation of Endothelial Cell Development (GO:1901550)
